platelet-type bleeding disorder 3
Homo sapiens, Alliance of Genome Resources disease annotations

A blood platelet disease characterized by enhanced binding of von Willebrand factor by the platelet glycoprotein Ib receptor complex that has material basis in mutation in the GP1BA gene on chromosome 17p13.2.

Identifier: DOID:0111056
Synonyms: BDPLT3; pseudo-Von Willebrand disease; PT-VWD; Von Willebrand disease, platelet type; VWDP
Parent terms: is a autosomal dominant disease; is a von Willebrand's disease; is a Inherited Blood Coagulation Disease
Evidence codes: IAGP association of genotype and phenotype

Associated genes (1):
- GP1BA (glycoprotein Ib platelet subunit alpha): implicated, IAGP PMID:7833477; IAGP PMID:2052556; IAGP PMID:15705799; 1 more
